GO term: positive regulation of microtubule depolymerization
Species: Xenopus laevis
Database: Gene Ontology annotations
Description: Any process that activates or increases the frequency, rate or extent of microtubule depolymerization.
Identifier: GO:0031117
Synonyms: microtubule destabilization; positive regulation of microtubule disassembly; up regulation of microtubule depolymerization; up-regulation of microtubule depolymerization; upregulation of microtubule depolymerization
Parent terms: is a positive regulation of microtubule polymerization or depolymerization; is a regulation of microtubule depolymerization; is a positive regulation of protein depolymerization; is a positive regulation of supramolecular fiber organization
Regulates: positively regulates microtubule depolymerization
Aspect: biological process
Evidence codes: IEA electronic annotation

Genes annotated directly (2):
- spast.L (spastin L homeolog): acts upstream of or within, IEA
- spast.S (spastin S homeolog): acts upstream of or within, IEA
